# TRIM65

Organism: Homo sapiens
Source: miEAA, miRTarBase mature

microRNAs (112):
- hsa-miR-106a-5p
- hsa-miR-106b-5p
- hsa-miR-122-5p
- hsa-miR-1233-5p
- hsa-miR-124-3p
- hsa-miR-1273h-5p
- hsa-miR-1304-3p
- hsa-miR-1306-5p
- hsa-miR-1343-3p
- hsa-miR-149-3p
- hsa-miR-150-5p
- hsa-miR-17-5p
- hsa-miR-186-3p
- hsa-miR-20a-5p
- hsa-miR-20b-5p
- hsa-miR-216a-5p
- hsa-miR-218-5p
- hsa-miR-23a-5p
- hsa-miR-23b-5p
- hsa-miR-26b-5p
- hsa-miR-302a-3p
- hsa-miR-302b-3p
- hsa-miR-302c-3p
- hsa-miR-302d-3p
- hsa-miR-302e
- hsa-miR-30b-3p
- hsa-miR-3121-5p
- hsa-miR-3187-3p
- hsa-miR-324-3p
- hsa-miR-331-3p
- hsa-miR-3612
- hsa-miR-3663-5p
- hsa-miR-3664-5p
- hsa-miR-3670
- hsa-miR-3689a-3p
- hsa-miR-3689b-3p
- hsa-miR-3689c
- hsa-miR-372-3p
- hsa-miR-373-3p
- hsa-miR-378a-5p
- hsa-miR-3929
- hsa-miR-4252
- hsa-miR-4435
- hsa-miR-4443
- hsa-miR-4454
- hsa-miR-4478
- hsa-miR-4485-5p
- hsa-miR-4661-3p
- hsa-miR-4701-5p
- hsa-miR-4714-5p
- hsa-miR-4728-5p
- hsa-miR-4731-5p
- hsa-miR-4755-3p
- hsa-miR-4763-5p
- hsa-miR-4772-3p
- hsa-miR-484
- hsa-miR-485-5p
- hsa-miR-498-5p
- hsa-miR-501-5p
- hsa-miR-5089-5p
- hsa-miR-512-3p
- hsa-miR-514a-5p
- hsa-miR-516b-5p
- hsa-miR-518c-5p
- hsa-miR-519d-3p
- hsa-miR-520a-3p
- hsa-miR-520b-3p
- hsa-miR-520c-3p
- hsa-miR-520d-3p
- hsa-miR-520e-3p
- hsa-miR-520g-3p
- hsa-miR-520h
- hsa-miR-526b-3p
- hsa-miR-548s
- hsa-miR-5589-5p
- hsa-miR-588
- hsa-miR-610
- hsa-miR-6131
- hsa-miR-6134
- hsa-miR-619-5p
- hsa-miR-650
- hsa-miR-6506-5p
- hsa-miR-660-3p
- hsa-miR-665
- hsa-miR-668-5p
- hsa-miR-6720-3p
- hsa-miR-6736-3p
- hsa-miR-6742-3p
- hsa-miR-6747-3p
- hsa-miR-6759-3p
- hsa-miR-6778-5p
- hsa-miR-6779-5p
- hsa-miR-6780a-5p
- hsa-miR-6783-3p
- hsa-miR-6785-5p
- hsa-miR-6787-3p
- hsa-miR-6799-5p
- hsa-miR-6807-5p
- hsa-miR-6843-3p
- hsa-miR-6848-3p
- hsa-miR-6852-5p
- hsa-miR-6883-5p
- hsa-miR-6884-5p
- hsa-miR-6890-3p
- hsa-miR-6894-5p
- hsa-miR-7106-5p
- hsa-miR-7160-5p
- hsa-miR-7162-3p
- hsa-miR-7854-3p
- hsa-miR-8055
- hsa-miR-8070
- hsa-miR-93-5p
